# small ribosomal subunit

Organism: Sus scrofa
Source: Gene Ontology annotations
Aspect: cellular component
Evidence codes: IBA biological aspect of ancestor; IEA electronic annotation; ISS sequence or structural similarity

The smaller of the two subunits of a ribosome.

Genes annotated directly (3):
- F1S4M2: part of, IBA
- RPS16 (ribosomal protein S16): part of, ISS
- RPS18 (ribosomal protein S18): part of, ISS; IBA

Genes annotated directly: part of, IEA (25):
- A0A286ZI20
- A0A286ZLV4
- A0A286ZZT1
- A0A287AWW2
- A0A287BKV8
- A0A8D0MS13
- A0A8W4F8G1
- A0A8W4FE05
- A0A8W4FEU4
- A0A8W4FI33
- A0A8W4FLW0
- DAP3 (death associated protein 3)
- F1SMQ1
- I3LMI4
- LOC102162472 (small ribosomal subunit protein uS12m)
- MRPS2 (mitochondrial ribosomal protein S2)
- RPS15 (ribosomal protein S15)
- RPS2 (ribosomal protein S2)
- RPS20 (ribosomal protein S20)
- RPS23 (ribosomal protein S23)
- RPS3 (ribosomal protein S3)
- RPS4X (ribosomal protein S4 X-linked)
- RPS5 (ribosomal protein S5)
- RPS9 (ribosomal protein S9)
- RPSA (ribosomal protein SA)

Further genes annotated to more specific terms (75):
A0A286ZLG7, A0A286ZWW9, A0A287A0Y8, A0A287AQP3, A0A287ARH8, A0A287BAK0, A0A4X1TC40, A0A4X1TRA8, A0A5G2QAN6, A0A8D0VK21, A0A8D1HCE4, A0A8W4F774, A0A8W4F7D1, A0A8W4F7J1, A0A8W4F8C7, A0A8W4F8S1, A0A8W4F9X9, A0A8W4FEC2, A0A8W4FEF6, A0A8W4FF16, A0A8W4FF74, A0A8W4FIH6, A0A8W4FJH4, A0A8W4FJS7, A0A8W4FJT2,
A0A8W4FL31, A0A8W4FLX1, A0A8W4FP36, A0A8W4FR24, A0A8W4FRB4, DDX3X, F1S2I6, F1SB47, F1SNB6, FAU, LOC100514137, LOC100525613, LOC110261249, LOC110262272, MRPS10, MRPS11, MRPS14, MRPS15, MRPS17, MRPS18B, MRPS18C, MRPS26, MRPS27, MRPS31, MRPS34,
MRPS35, MRPS5, MRPS6, MRPS7, MRPS9, RPS10, RPS11, RPS12, RPS13, RPS14, RPS15A, RPS17, RPS19, RPS21, RPS24, RPS25, RPS26, RPS27, RPS27L, RPS28, RPS29, RPS3A, RPS6, RPS7, RPS8

Identifier: GO:0015935
Synonyms: ribosomal small subunit
Parent terms: is a ribosomal subunit
Child terms with annotated genes: organellar small ribosomal subunit (19); cytosolic small ribosomal subunit (79)
